Organism: Bos taurus
Source: Gene Ontology annotations
Aspect: biological process
Evidence codes: IBA biological aspect of ancestor; IEA electronic annotation; ISS sequence or structural similarity

Genes annotated directly (5):
- CLSTN3 (calsyntenin 3): involved in, IEA; IBA
- IGSF11 (immunoglobulin superfamily member 11): involved in, ISS
- NECTIN2 (nectin cell adhesion molecule 2): involved in, IBA; IEA
- PTPRM (protein tyrosine phosphatase receptor type M): involved in, ISS; IEA
- SDK2 (sidekick cell adhesion molecule 2): involved in, IBA; IEA

Genes annotated directly: involved in, IBA (16):
- CADM2 (cell adhesion molecule 2)
- CADM4 (cell adhesion molecule 4)
- CEACAM18 (CEA cell adhesion molecule 18)
- CNTN4 (contactin 4)
- CNTN6 (contactin 6)
- IGSF23 (immunoglobulin superfamily member 23)
- IGSF9 (immunoglobulin superfamily member 9)
- MYOT (myotilin)
- NCAM1 (neural cell adhesion molecule 1)
- NECTIN4 (nectin cell adhesion molecule 4)
- NEXN (nexilin F-actin binding protein)
- NPTN (neuroplastin)
- PALLD (palladin, cytoskeletal associated protein)
- PTK7 (protein tyrosine kinase 7 (inactive))
- SDK1 (sidekick cell adhesion molecule 1)
- TGFBI (transforming growth factor beta induced)

Genes annotated directly: involved in, IEA (83):
LOC518612, CDH26, ICAM5, PCDH9, CDH7, PCDH12, FAT4, LOC786512, CDH2, PCDHB11, CDH15, FAT2, PLXNB2, PECAM1, DSG2, PLXNB3, LOC786553, PCDH19, PCDH10, LOC787102, CELSR1, DSC2, CDHR3, FAT3, CDH20,
CDHR5, PCDH8, CDH22, LOC100848799, PCDHGC3, DSG4, CDH11, CELSR3, CELSR2, PCDHA13, PCDHB1, CDH16, DSC3, NECTIN3, PCDH20, CDH18, E1BDL0, A0AAA9SQ86, CDH23, PCDH7, DSC1, CDH1, LOC539323, PCDH15, CDH10,
DCHS1, CDH4, CDH17, CDH6, DSCAML1, CDHR4, DSG3, NECTIN1, CDH5, PTPRT, CDHR1, LOC615130, CLSTN1, PCDH18, LOC786489, CDH12, CDHR2, A0ABI0NSD9, LOC100848138, PCDH17, CDH9, DSG1, CDH8, RET, CDH24,
LOC538674, CDH13, LOC107131225, CLSTN2, FAT1, PCDH1, CDH3, CADM3

GO term: homophilic cell-cell adhesion
The attachment of an adhesion molecule in one cell to an identical molecule in an adjacent cell.
Identifier: GO:0007156
Parent terms: is a cell-cell adhesion
